granzyme-mediated apoptotic signaling pathway (GO:0008626)
Homo sapiens, miEAA, GO Annotations indirect mature

microRNAs (41):
hsa-miR-29b-2-5p, hsa-miR-92a-3p, hsa-miR-6798-3p, hsa-miR-4723-5p, hsa-miR-6876-5p, hsa-miR-335-5p, hsa-miR-6870-5p, hsa-miR-423-3p, hsa-miR-5698, hsa-miR-4716-3p, hsa-miR-8085, hsa-miR-1182, hsa-miR-3671, hsa-miR-6783-5p, hsa-miR-3175, hsa-miR-501-5p, hsa-miR-584-5p, hsa-miR-651-3p, hsa-miR-873-5p, hsa-miR-4753-5p, hsa-miR-758-5p, hsa-miR-186-3p, hsa-miR-6731-5p, hsa-miR-2681-5p, hsa-miR-3202,
hsa-miR-9-5p, hsa-miR-7111-5p, hsa-miR-6794-5p, hsa-miR-6885-3p, hsa-miR-218-2-3p, hsa-miR-1251-3p, hsa-miR-607, hsa-miR-4668-5p, hsa-miR-3179, hsa-miR-580-3p, hsa-miR-4476, hsa-miR-3148, hsa-miR-3926, hsa-miR-500a-5p, hsa-miR-4762-5p, hsa-miR-1178-5p
